Set: Intellectual disability-coarse face-macrocephaly-cerebellar hypotrophy syndrome ORPHA:397709
Species: Homo sapiens
Database: Enrichr library Orphanet Augmented 2021
Set type: genes associated with a disease
Resource: http://www.orphadata.org/

Genes (101):
- ACAP2 (ArfGAP with coiled-coil, ankyrin repeat and PH domains 2)
- ADAM10 (ADAM metallopeptidase domain 10)
- AP3B1 (adaptor related protein complex 3 subunit beta 1)
- ARFGEF1 (ARF guanine nucleotide exchange factor 1)
- ARHGAP12 (Rho GTPase activating protein 12)
- CD164 (CD164 molecule)
- CD46 (CD46 molecule)
- CDC50A (cell division cycle 50 P4-ATPase accessory subunit A)
- COG3 (component of oligomeric golgi complex 3)
- COG5 (component of oligomeric golgi complex 5)
- COG6 (component of oligomeric golgi complex 6)
- COPB1 (coat protein complex I subunit beta 1)
- CUL5 (cullin 5)
- DENND4C (DENN domain containing 4C)
- DNAJB14 (DnaJ heat shock protein family (Hsp40) member B14)
- DPY19L4 (dpy-19 like 4)
- EDEM3 (ER degradation enhancing alpha-mannosidase like protein 3)
- EEA1 (early endosome antigen 1)
- EFR3A (EFR3 homolog A)
- ERBIN (erbb2 interacting protein)
- ERGIC2 (ERGIC and golgi 2)
- EXOC1 (exocyst complex component 1)
- FAM91A1 (family with sequence similarity 91 member A1)
- FBXL4 (F-box and leucine rich repeat protein 4)
- FNDC3A (fibronectin type III domain containing 3A)
- GOLM2 (golgi membrane protein 2)
- HCFC2 (host cell factor C2)
- HECTD1 (HECT domain E3 ubiquitin protein ligase 1)
- HERC4 (HECT and RLD domain containing E3 ubiquitin protein ligase 4)
- IBTK (inhibitor of Bruton tyrosine kinase)
- IFT88 (intraflagellar transport 88)
- ITCH (itchy E3 ubiquitin protein ligase)
- ITFG1 (integrin alpha FG-GAP repeat containing 1)
- KRIT1 (KRIT1 ankyrin repeat containing)
- LMBRD2 (LMBR1 domain containing 2)
- LNPK (lunapark, ER junction formation factor)
- MAN1A2 (mannosidase alpha class 1A member 2)
- MARCHF7 (membrane associated ring-CH-type finger 7)
- MFN1 (mitofusin 1)
- MFSD8 (major facilitator superfamily domain containing 8)
- MIGA1 (mitoguardin 1)
- MKLN1 (muskelin 1)
- MON2 (MON2 regulator of endosome-to-Golgi trafficking)
- ODR4 (odr-4 GPCR localization factor homolog)
- OXR1 (oxidation resistance 1)
- PDCD6IP (programmed cell death 6 interacting protein)
- PIBF1 (progesterone immunomodulatory binding factor 1)
- PIGN (phosphatidylinositol glycan anchor biosynthesis class N)
- POLK (DNA polymerase kappa)
- PPIP5K2 (diphosphoinositol pentakisphosphate kinase 2)
- PPP4R3B (protein phosphatase 4 regulatory subunit 3B)
- SCAF11 (SR-related CTD associated factor 11)
- SCFD1 (sec1 family domain containing 1)
- SCYL2 (SCY1 like pseudokinase 2)
- SEL1L (SEL1L adaptor subunit of SYVN1 ubiquitin ligase)
- SENP6 (SUMO specific peptidase 6)
- SEPSECS (Sep (O-phosphoserine) tRNA:Sec (selenocysteine) tRNA synthase)
- SLC25A46 (solute carrier family 25 member 46)
- SLC30A7 (solute carrier family 30 member 7)
- SLC33A1 (solute carrier family 33 member 1)
- SLC35A3 (solute carrier family 35 member A3)
- SLC35A5 (solute carrier family 35 member A5)
- SLC35F5 (solute carrier family 35 member F5)
- SNX13 (sorting nexin 13)
- SNX14 (sorting nexin 14)
- SPPL2A (signal peptide peptidase like 2A)
- SSR1 (signal sequence receptor subunit 1)
- STAM2 (signal transducing adaptor molecule 2)
- STXBP3 (syntaxin binding protein 3)
- TASOR (transcription activation suppressor)
- TAX1BP1 (Tax1 binding protein 1)
- TM9SF2 (transmembrane 9 superfamily member 2)
- TM9SF3 (transmembrane 9 superfamily member 3)
- TMED5 (transmembrane p24 trafficking protein 5)
- TMEM106B (transmembrane protein 106B)
- TMEM87B (transmembrane protein 87B)
- TMF1 (TATA element modulatory factor 1)
- TMX3 (thioredoxin related transmembrane protein 3)
- TRAPPC11 (trafficking protein particle complex subunit 11)
- TRAPPC8 (trafficking protein particle complex subunit 8)
- TRIP11 (thyroid hormone receptor interactor 11)
- TRIP12 (thyroid hormone receptor interactor 12)
- TRPM7 (transient receptor potential cation channel subfamily M member 7)
- UBA6 (ubiquitin like modifier activating enzyme 6)
- UBE4A (ubiquitination factor E4A)
- UBR1 (ubiquitin protein ligase E3 component n-recognin 1)
- UBXN4 (UBX domain protein 4)
- UEVLD (UEV and lactate/malate dehyrogenase domains)
- UFL1 (UFM1 specific ligase 1)
- UHMK1 (U2AF homology motif kinase 1)
- USP33 (ubiquitin specific peptidase 33)
- VPS13C (vacuolar protein sorting 13 homolog C)
- VPS35 (VPS35 retromer complex component)
- VPS41 (VPS41 subunit of HOPS complex)
- VPS50 (VPS50 subunit of EARP/GARPII complex)
- VPS54 (VPS54 subunit of GARP complex)
- WASHC4 (WASH complex subunit 4)
- ZBTB41 (zinc finger and BTB domain containing 41)
- ZFYVE16 (zinc finger FYVE-type containing 16)
- ZNF148 (zinc finger protein 148)
- ZNF451 (zinc finger protein 451)
